protein binding (part 56 of 61)
Homo sapiens, Gene Ontology annotations

Binding to a protein.

Identifier: GO:0005515
Synonyms: protein amino acid binding
Parent terms: is a binding
Child terms with annotated genes: SNARE binding (98); opsonin binding (21); complement binding (25); farnesylated protein binding (1); G-protein alpha-subunit binding (31); fibronectin binding (29); p53 binding (71); opsin binding (5); dystroglycan binding (12); signaling receptor binding (1356); calmodulin binding (123); lamin binding (17); profilin binding (12); beta-catenin binding (105); cytoskeletal protein binding (962); transcription factor binding (592); Wnt-protein binding (31); growth factor binding (128); enzyme binding (2112); protein domain specific binding (603); cytokine binding (142); clathrin binding (47); cyclin binding (32); hemoglobin binding (9); GTP-dependent protein binding (24); beta-2-microglobulin binding (11); kininogen binding (2); heat shock protein binding (133); translation initiation factor binding (33); G-protein beta-subunit binding (24); G-protein gamma-subunit binding (2); haptoglobin binding (2); ubiquitin-like protein binding (112); copper-dependent protein binding (2); GTPase activating protein binding (12); apolipoprotein binding (18); very-low-density lipoprotein particle binding (5); inhibin binding (4); nodal binding (6); co-receptor binding (13); histone binding (172); identical protein binding (2226); X11-like protein binding (1); ATP-dependent protein binding (7); SMC family protein binding (1); laminin binding (25); proteoglycan binding (40); angiostatin binding (4); phosphatidylinositol 3-kinase binding (27); insulin binding (5); insulin receptor substrate binding (13); transmembrane transporter binding (148); S100 protein binding (14); alpha-catenin binding (11); gamma-catenin binding (12); dynein light chain binding (9); dynein heavy chain binding (14); dynein intermediate chain binding (37); TRAIL binding (5); SMAD binding (79)
Aspect: molecular function
Further genes annotated only to more specific terms: 1014
Evidence codes: IDA direct assay; IMP mutant phenotype; IPI physical interaction; ISS sequence or structural similarity; TAS traceable author statement

Genes annotated directly, continued:
- ADTRP: enables, IPI with TMED8 PMID:32296183; IPI with CMTM7 PMID:32296183
- LUC7L: enables, IPI with CHERP PMID:22365833; IPI with SRPK2 PMID:23602568; IPI with SRPK1 PMID:23602568; IPI with SRSF6 PMID:32296183; 7 more
- GPR137B: enables, IPI with TRIM32 PMID:32296183
- EPRS1: enables, IPI with IARS1 (occurs in nucleus) PMID:10913161; IPI with IARS1 (occurs in nucleus) PMID:11142386; IPI with SYNCRIP PMID:21220307; IPI with KARS1 PMID:21220307; 15 more
- MGAT1: enables, IPI with BRI3 PMID:30983867
- PHF21A: enables, IPI with NUP62 PMID:25416956; IPI with TRAF1 PMID:25416956; IPI with FHL3 PMID:25416956; IPI with ZYX PMID:25416956; 18 more
- DAZ3: enables, IPI with DAZAP2 PMID:10857750; IPI with DAZL PMID:10857750; IPI with DAZAP1 PMID:10857750; IPI with TOR1A PMID:32814053; 4 more
- PREX1: enables, IPI with MTOR PMID:17565979; IPI with RICTOR PMID:17565979; IPI with RPTOR PMID:17565979; IPI with UniProtKB:P31750 PMID:21339740; 5 more
- IMP4: enables, IPI with MPHOSPH10 PMID:12655004; IPI with ZBTB7B PMID:21516116; IPI with ZBTB7B PMID:25416956; IPI with ZBTB7B PMID:32296183; 1 more
- BNIP3L: enables, IPI with UniProtKB:P03247 PMID:10381623; IPI with BNIP2 PMID:10381623; IPI with BNIP3 PMID:10381623; IPI with TMEM11 PMID:16189514; 41 more
- ASB1: enables, IPI with CUL5 PMID:16325183; IPI with RNF7 PMID:16325183; IPI with CUL5 PMID:21145461; IPI with CUL5 PMID:28514442; 7 more
- WNT3A: enables, IPI with SFRP1 PMID:19072540; IPI with APCDD1 PMID:20393562; IPI with LRP6 PMID:21944579; IPI with FZD8 PMID:22682250; 9 more
- BSCL2: enables, IPI with FAABTP PMID:16189514; IPI with SMIM3 PMID:16189514; IPI with SMLR1 PMID:25416956; IPI with NSG1 PMID:25416956; 14 more
- DCLRE1C: enables, IPI with LIG4 PMID:22529269; IPI with PRKDC PMID:22529269; IPI with LIG4 PMID:23219551; IPI with LIG4 PMID:23523427; 2 more
- TNFRSF10A: enables, IPI with CASP8 (occurs in plasma membrane) PMID:17047155; IPI with ARAP1 (occurs in endoplasmic reticulum-Golgi intermediate compartment; occurs in plasma membrane) PMID:18165900; IPI with GSK3B PMID:18846110; IPI with BIRC2 PMID:18846110; 10 more
- JAK1: enables, IPI with ERBB2 PMID:16273093; IPI with IFNAR2 PMID:16710296; IPI with IL6ST PMID:21220115; IPI with TJP2 (occurs in blood vessel smooth muscle) PMID:21679692; 13 more
- FANCF (FA complementation group F): enables, IPI with FANCG PMID:11063725; IPI with FANCA PMID:11063725; IPI with FANCG PMID:12649160; IPI with FANCA PMID:12649160; 2 more
- USP42: enables, IPI with TP53 PMID:22085928
- PCDHB14: enables, IPI with PSTPIP1 PMID:25416956; IPI with RBMY1A1 PMID:25416956; IPI with HNRNPK PMID:25416956; IPI with UniProtKB:Q15415 PMID:25416956; 15 more
- PSMC5: enables, IPI with PSMC4 PMID:16189514; IPI with UniProtKB:P03255-1 PMID:16763564; IPI with PSMC2 PMID:16763564; IPI with PSMC6 PMID:16763564; 72 more
- RRP8: enables, IPI with SUV39H1 PMID:18485871; IPI with SIRT1 PMID:18485871; IPI with RPL37A PMID:28514442; IPI with UniProtKB:Q6FHY5 PMID:32296183; 4 more
- TXNDC9: enables, IPI with FEZ1 PMID:16169070; IPI with MAGEA6 PMID:21516116; IPI with KLF11 PMID:25416956; IPI with CCDC172 PMID:25416956; 21 more
- XK: enables, IPI with KEL PMID:7737196
- ZNF19: enables, IPI with NDUFAB1 PMID:32296183; IPI with STX11 PMID:32296183; IPI with LMO2 PMID:32296183; IPI with LMO1 PMID:32296183; 22 more
- SOCS6: enables, IPI with MET PMID:24728074; IPI with AR PMID:24728074; IPI with KIT PMID:24728074; IPI with GAB1 PMID:24728074; 14 more
- CD55 (CD55 molecule (Cromer blood group)): enables, IPI with ADGRE5 PMID:11297558; IPI with CD5L PMID:25284781; IPI with ADGRE5 PMID:35922511; IPI with ADGRE5 PMID:9064337
- DGAT1: enables, IPI with UniProtKB:Q99IB8-PRO_0000045602 PMID:23420847
- ACTBL2: enables, IPI with CEP97 PMID:27173435; IPI with SRD5A1 PMID:28514442; IPI with SRD5A1 PMID:33961781
- TRIM6: enables, IPI with BECN1 PMID:25127057
- GLI1: enables, IPI with SUFU PMID:10564661; IPI with UniProtKB:P46684 PMID:11238441; IPI with UniProtKB:P46684 (occurs in nucleus) PMID:11238441; IPI with SUFU PMID:20211142; 19 more
- TPM4: enables, IPI with PYCARD PMID:24407287; IPI with JRK PMID:32296183; IPI with SNAPIN PMID:32296183; IPI with TPM3 PMID:32296183; 2 more
- SSTR1: enables, IPI with SSTR5 PMID:15247250; IPI with RAMP3 (occurs in plasma membrane) PMID:39083597
- OBSCN: enables, IPI with TTN PMID:11448995; IPI with ANK1 (occurs in stress fiber) PMID:12527750; IPI with ANK1 (occurs in stress fiber) PMID:16962094; IPI with TTN PMID:20133654; 2 more
- ZNF784: enables, IPI with RIPPLY1 PMID:32296183; IPI with KANK2 PMID:32296183; IPI with TTC23L PMID:32296183; IPI with TRIM41 PMID:32296183; 3 more
- SNAP47: enables, IPI with UniProtKB:Q08DU8 PMID:19546860; IPI with BLOC1S6 PMID:19546860; IPI with UniProtKB:P0C6X7-PRO_0000037316 PMID:22046132; IPI with MAGEA6 PMID:25416956; 29 more
- CAB39L: enables, IPI with MX1 PMID:25416956; IPI with SCML2 PMID:32296183; IPI with SPRED1 PMID:32814053
- PLEKHO1: enables, IPI with SMURF1 PMID:20580715; IPI with SMURF1 PMID:21382345; IPI with PSMC5 PMID:23032291; IPI with SMURF1 PMID:23032291; 19 more
- SIPA1L3: enables, IPI with YWHAZ PMID:15161933; IPI with SFN PMID:15778465; IPI with YWHAZ PMID:28514442; IPI with YWHAZ PMID:33961781; 3 more
- ZYG11B: enables, IPI with CUL2 PMID:17304241; IPI with CUL2 PMID:21145461; IPI with GBF1 PMID:32296183; IPI with OPTN PMID:32814053; 2 more
- AFAP1L1: enables, IPI with GADD45G PMID:25416956; IPI with GADD45G PMID:31515488; IPI with GADD45G PMID:32296183
- RPL15: enables, IPI with IFIT1 PMID:21612406; IPI with UniProtKB:P19712-PRO_0000038050 PMID:24965446; IPI with MEOX2 PMID:25416956; IPI with UniProtKB:Q6FHY5 PMID:32296183; 2 more
- MYL11: enables, IPI with PEX1 PMID:32814053; IPI with WFS1 PMID:32814053; IPI with GFAP PMID:32814053; IPI with GRN PMID:32814053; 1 more
- GADD45G: enables, IPI with MAP3K4 PMID:12052864; IPI with GADD45GIP1 PMID:12716909; IPI with LRIF1 PMID:15383276; IPI with KAT5 PMID:15383276; 36 more
- TMEM126B: enables, IPI with MRFAP1L1 PMID:25416956; IPI with ECSIT, TMEM70, ACAD9, NDUFAF1 PMID:33753518
- PIGF: enables, IPI with AQP6 PMID:32296183; IPI with TMEM130 PMID:32296183; IPI with TMEM86B PMID:32296183; IPI with GPR152 PMID:32296183; 4 more
- FAM241B: enables, IPI with SYNE4 PMID:25416956; IPI with CD79A PMID:32296183; IPI with SLC7A1 PMID:32296183; IPI with TRHR PMID:32296183; 17 more
- OTUD6B: enables, IPI with BTBD1 PMID:28514442; IPI with OTUB1 PMID:33421002; IPI with BTBD1 PMID:33961781
- RNF14: enables, IPI with UBE2L6 PMID:10085091; IPI with AR PMID:19345326; IPI with UBE2D1 PMID:19549727; IPI with UBE2D4 PMID:19549727; 9 more
- SERPINA12: enables, IPI with LAMB1 PMID:28514442; IPI with LAMB1 PMID:33961781; IPI with LAMB1 PMID:40205054
- POU2F2: enables, IPI with MSX2 PMID:32296183
- HPCAL1: enables, IPI with DTX2 PMID:16189514; IPI with HMG20A PMID:16189514; IPI with ATXN1 PMID:16713569; IPI with KRTAP5-9 PMID:25416956; 40 more
- CDKN2AIP: enables, IPI with CDKN2A PMID:12581788; IPI with CHEK2 PMID:24825908; IPI with MAPK3 PMID:24825908; IPI with XRN2 PMID:26496610; 2 more
- PLPPR2: enables, IPI with CLDN5 PMID:32296183; IPI with CLDN9 PMID:32296183; IPI with GYPC PMID:32296183; IPI with CD79A PMID:32296183; 17 more
- CPA4: enables, IPI with UniProtKB:P84875 PMID:23746805
- TFF1: enables, IPI with UBQLN1 PMID:16189514; IPI with BTN3A1 PMID:21982860; IPI with BTNL8 PMID:21982860; IPI with CD300LD PMID:21982860; 7 more
- GAS2L2: enables, IPI with ERBIN PMID:24550280; IPI with UniProtKB:Q61166 PMID:24706950; IPI with JADE2 PMID:32296183; IPI with GOLGA6L9 PMID:32296183; 63 more
- PCCB: enables, IPI with PCCA PMID:20725044; IPI with ACTN3 PMID:32296183; IPI with PCCA PMID:33961781; IPI with PCCA PMID:40205054
- FUT3: enables, IPI with UniProtKB:A5PKU2 PMID:32296183; IPI with FAM3B PMID:32296183; IPI with C3orf52 PMID:32296183; IPI with SEC22A PMID:32296183; 2 more
- SLC22A7: enables, IPI with UniProtKB:P27958-PRO_0000037566 PMID:15846844
- ZC2HC1B (zinc finger C2HC-type containing 1B): enables, IPI with NCK2 PMID:32296183; IPI with GABPA PMID:32296183; IPI with ZGPAT PMID:32296183; IPI with NFKBID PMID:32296183; 1 more
- DHRS1: enables, IPI with MDFI PMID:16189514; IPI with KRTAP5-9 PMID:25416956; IPI with KRTAP10-8 PMID:25416956; IPI with NOTCH2NLA PMID:25416956; 27 more
- IL33R: enables, IPI with IL33 PMID:16286016; IPI with CLEC7A PMID:25416956; IPI with GPR42 PMID:32296183; IPI with ASGR2 PMID:32296183; 11 more
- LYSMD1: enables, IPI with GOLGA2 PMID:25416956; IPI with MTUS2 PMID:25416956; IPI with TCF12 PMID:25416956; IPI with GOLGA6L9 PMID:32296183; 7 more
- NLRP5: enables, IPI with PRKCE PMID:19542546; IPI with OOEP PMID:25542835; IPI with KHDC3L PMID:25542835; IPI with TLE6 PMID:25542835
- PLIN2: enables, IPI with SFT2D2 PMID:32296183; IPI with POGZ PMID:32296183; IPI with ABHD5 PMID:32296183; IPI with DESI2 PMID:32296183; 3 more
- F11: enables, IPI with UniProtKB:P23827 PMID:15545266; IPI with SERPINA5 PMID:2844223
- SLC30A3: enables, IPI with NAALADL2 PMID:25416956; IPI with SLC30A4 (occurs in intracellular vesicle) PMID:25657003; IPI with SLC30A2 (occurs in endoplasmic reticulum; occurs in intracellular vesicle) PMID:25657003; IPI with SLC30A4 (occurs in intracellular vesicle) PMID:26728129; 26 more
- MRPS17: enables, IPI with WFS1 PMID:32814053; IPI with GRN PMID:32814053
- KLRC2: enables, IPI with KLRD1 PMID:18083576; IPI with KLRD1 PMID:18448674; IPI with KLRD1 PMID:32575403; IPI with TYROBP PMID:9655483; 1 more
- CARD8: enables, IPI with IKBKG PMID:11551959; IPI with CASP1 PMID:15030775; IPI with NLRP3 PMID:28137891; IPI with NLRP3 PMID:29408806; 4 more
- FAM163A: enables, IPI with GET3 PMID:32296183; IPI with RWDD2B PMID:32296183; IPI with GAD2 PMID:32296183; IPI with TMEM179B PMID:32296183; 16 more
- RPA1: enables, IPI with WRN PMID:10373438; IPI with BLM PMID:10825162; IPI with RPA2 (occurs in DNA replication factor A complex) PMID:11927569; IPI with RPA3 (occurs in DNA replication factor A complex) PMID:11927569; 43 more
- FBXO6: enables, IPI with CHEK1 PMID:19716789; IPI with CUL1 PMID:23108047; IPI with SKP1 PMID:27705803; IPI with CUL1 PMID:28514442; 8 more
- SENP3: enables, IPI with NPM1 PMID:18259216; IPI with UBC PMID:19680224; IPI with NPM1 PMID:21326211; IPI with PELP1 PMID:21326211; 12 more
- UGCG: enables, IPI with RTN1 PMID:12873973
- RPL38: enables, IPI with BCCIP PMID:32296183
- TMEM248: enables, IPI with SYNE4 PMID:25416956; IPI with UniProtKB:A5PKU2 PMID:32296183; IPI with GPR25 PMID:32296183; IPI with C2CD2L PMID:32296183; 22 more
- ZNF433: enables, IPI with KRTAP10-5 PMID:25416956; IPI with KRTAP10-7 PMID:25416956; IPI with MDFI PMID:25416956; IPI with KRTAP10-9 PMID:32296183; 1 more
- SFXN3: enables, IPI with LAMP2 PMID:28514442; IPI with UniProtKB:Q309B1 PMID:28514442; IPI with SCN3B PMID:28514442; IPI with LEPROTL1 PMID:32296183; 18 more
- ROMO1: enables, IPI with RHBDD2 PMID:32296183; IPI with CIDEB PMID:32296183
- TMTC2: enables, IPI with ATP2A2 PMID:24764305; IPI with CANX PMID:24764305
- ARHGEF18: enables, IPI with CGNL1 (occurs in microvascular endothelial cell) PMID:25753039; IPI with AKAP13 PMID:35271311
- PCBP1: enables, IPI with PTBP1 PMID:16713569; IPI with PCBP2 PMID:16713569; IPI with QKI PMID:16713569; IPI with PUF60 PMID:16713569; 22 more
- FAIM2 (Fas apoptotic inhibitory molecule 2): enables, IPI with EPN2 PMID:32296183; IPI with GGT6 PMID:32296183
- ZYX (zyxin): enables, IPI with ENAH PMID:10801818; IPI with LATS1 (occurs in spindle) PMID:10831611; IPI with OPRM1 PMID:23840749; IPI with UniProtKB:B2R9Y1 PMID:25416956; 29 more
- RPL21: enables, IPI with UniProtKB:P19712-PRO_0000038050 PMID:24965446
- TMEM218: enables, IPI with PCNA PMID:25416956; IPI with LDLRAD1 PMID:25416956; IPI with CREB3L1 PMID:25416956; IPI with PCNA PMID:29892012; 71 more
- PCBP4: enables, IPI with HSPA8 (occurs in nucleus) PMID:30021884; IPI with HSPA8 (occurs in nucleus) PMID:33961781
- KLHL5: enables, IPI with CUL3 PMID:21145461; IPI with CUL3 PMID:21988832; IPI with CUL3 PMID:30190310; IPI with CUL3 PMID:31652307; 1 more
- PIANP: enables, IPI with TMBIM6 PMID:32296183; IPI with CMTM7 PMID:32296183; IPI with DEFB127 PMID:32296183; IPI with UBQLN2 PMID:32296183
- SLC39A10: enables, IPI with SLC39A6 PMID:27274087
- CCN2: enables, IPI with FN1 PMID:16457822; IPI with ESR1 (occurs in cytoplasm; occurs in membrane) PMID:21629692; IPI with ESR2 PMID:21629692; IPI with UniProtKB:Q8CBR6 PMID:30232710; 1 more
- PTK6: enables, IPI with KHDRBS1 PMID:10913193; IPI with BTK PMID:15539407; IPI with PXN PMID:15572663; IPI with EGFR PMID:16273093; 38 more
- LRP6: enables, IPI with UniProtKB:P04426 PMID:11029007; IPI with UniProtKB:Q61091 PMID:11029007; IPI with UniProtKB:O57464 (part of negative regulation of Wnt signaling pathway) PMID:11357136; IPI with UniProtKB:Q9QYZ8 PMID:11357136; 63 more
- GBP5: enables, IPI with GBP1 (occurs in vesicle) PMID:21151871; IPI with GBP1, GBP2 PMID:21151871; IPI with GBP2 (occurs in Golgi apparatus) PMID:21151871; IPI with GBP4 (occurs in Golgi apparatus) PMID:21151871; 5 more
- RAD23A: enables, IPI with PSMD4 PMID:10488153; IPI with TRAF2 PMID:16189514; IPI with SQSTM1 PMID:16189514; IPI with EEF1A1 PMID:16712842; 77 more
- ZFPL1: enables, IPI with FRMD3 PMID:32296183; IPI with LEUTX PMID:32296183; IPI with MGST3 PMID:32296183; IPI with PGRMC2 PMID:32296183; 58 more
- PSMB1: enables, IPI with PSMB5 PMID:14733938; IPI with PSMB3 PMID:14733938; IPI with PSMB7 PMID:14733938; IPI with POMP PMID:14733938; 139 more
- DIABLO: enables, IPI with XIAP PMID:11140638; IPI with XIAP PMID:11604410; IPI with XIAP PMID:11801603; IPI with BIRC7 PMID:11801603; 50 more
- TUBA4A: enables, IPI with CLIP1 PMID:16455083; IPI with UniProtKB:Q4G4D4 PMID:20855515; IPI with TCP11L2 PMID:28514442; IPI with TBCB PMID:28514442; 6 more
- GLIS3: enables, IPI with SUFU PMID:16189514; IPI with SUFU PMID:20211142; IPI with BAG3 PMID:32296183; IPI with TRAF1 PMID:32296183; 5 more
- CIP2A: enables, IPI with MYC PMID:17632056; IPI with PPP2R1A (occurs in perinuclear region of cytoplasm; occurs in cytoplasm) PMID:17632056; IPI with PPP2R1A PMID:28174209; IPI with PPP2R5C PMID:28174209; 4 more
- SP4: enables, IPI with UniProtKB:Q75MZ5 PMID:24722188; IPI with POU2F1 PMID:25416956; IPI with COL8A1 PMID:25416956; IPI with PRR20C PMID:25416956; 25 more
- SH2B3 (SH2B adaptor protein 3): enables, IPI with EGFR PMID:16273093; IPI with ERBB3 PMID:16273093; IPI with MET PMID:24728074; IPI with KIT PMID:24728074
- ENO1: enables, IPI with PLG PMID:12666133; IPI with YWHAZ PMID:15161933; IPI with HTT PMID:17500595; IPI with ACHE PMID:18194455; 15 more
- ZNF687: enables, IPI with TSPYL2 PMID:26496610; IPI with TSPYL2 PMID:32296183
- ADAMTS4: enables, IPI with SRPX2 PMID:18718938
- BOP1: enables, IPI with PES1 PMID:16043514; IPI with WDR12 PMID:16043514; IPI with PES1 PMID:16738141; IPI with WDR12 PMID:16738141; 8 more
- ZNF200: enables, IPI with FHL2 PMID:32296183; IPI with TASOR2 PMID:33961781; IPI with PRMT3 PMID:39513743
- TRA2A: enables, IPI with SRPK2 PMID:23602568; IPI with XPOT PMID:32296183; IPI with RNPS1 PMID:32296183; IPI with MAGOHB PMID:32296183; 4 more
- RBM42: enables, IPI with HNRNPK PMID:16189514; IPI with HNRNPK PMID:22365833; IPI with PSMA3 PMID:25416956; IPI with HNRNPK PMID:29892012; 4 more
- P4HA1: enables, IPI with HTT PMID:17500595; IPI with P4HA2 (occurs in nucleus) PMID:30021884; IPI with P4HA2 (occurs in nucleus) PMID:40205054
- RCAN1: enables, IPI with PPP3R1, PPP3CA PMID:12809556; IPI with RAF1 PMID:15935327; IPI with UniProtKB:Q61214 PMID:21965663; IPI with PPP3CB PMID:33961781; 5 more
- MIGA2: enables, IPI with PLD6 PMID:26711011; IPI with VAPB PMID:33124732; IPI with MOSPD2 PMID:33124732; IPI with VAPA PMID:33124732
- RHEB: enables, IPI with TPT1 PMID:17301792; IPI with MTOR PMID:18550814; IPI with PLD1 PMID:18550814; IPI with PDE6D PMID:23559067; 12 more
- DNAAF2: enables, IPI with DNAAF4 PMID:23872636; IPI with UBE3D PMID:27173435; IPI with DNAAF6 PMID:28041644; IPI with CFAP300 PMID:29727692; 2 more
- TMEM267: enables, IPI with STX7 PMID:32296183; IPI with TMEM52B PMID:32296183; IPI with RTP2 PMID:32296183; IPI with CPLX4 PMID:32296183; 2 more
- NFKB1: enables, IPI with LYL1 PMID:10023675; IPI with RELA (occurs in nucleus) PMID:10498867; IPI with IKBKB PMID:11297557; IPI with CHUK PMID:11297557; 85 more
- SAP30BP: enables, IPI with SAP30 PMID:15496587; IPI with PUF60 PMID:16189514; IPI with PUF60 PMID:18255255; IPI with PUF60 PMID:21516116; 14 more
- PSMD4: enables, IPI with RAD23A PMID:10488153; IPI with RAD23B PMID:10488153; IPI with STUB1 PMID:11146632; IPI with UBQLN1 PMID:15147878; 97 more
- POMK: enables, IPI with MS4A13 PMID:32296183; IPI with IER3IP1 PMID:32296183; IPI with B3GAT3 PMID:32707033; IPI with RPN1 PMID:32707033; 3 more
- GSDMD: enables, IPI with KCTD6 PMID:25416956; IPI with KCTD6 PMID:31515488; IPI with PSMA1 PMID:32296183; IPI with UniProtKB:Q6FHY5 PMID:32296183; 7 more
- TOX2: enables, IPI with NDUFAB1 PMID:32296183; IPI with PHF1 PMID:32296183; IPI with TLX3 PMID:32296183; IPI with HSF2BP PMID:32296183; 15 more
- PDK3: enables, IPI with DLAT PMID:15861126; IPI with DLAT PMID:17683942; IPI with DLAT PMID:28514442; IPI with DLAT PMID:33961781
- B3GALT2: enables, IPI with GNPTAB PMID:28514442; IPI with GNPTAB PMID:33961781
- SCNN1B: enables, IPI with NEDD4L PMID:11244092; IPI with NEDD4 PMID:11359767; IPI with COMMD1 PMID:20237237; IPI with NEDD4 PMID:21765395; 2 more
- VPS16: enables, IPI with VPS11 PMID:11382755; IPI with VPS18 PMID:11382755; IPI with VPS33A PMID:20190753; IPI with VPS33A PMID:23901104; 20 more
- BORCS6: enables, IPI with MOS PMID:25416956; IPI with EPS8 PMID:25416956; IPI with SHPRH PMID:25416956; IPI with FBXO44 PMID:25416956; 44 more
- ZNF572: enables, IPI with FSD2 PMID:25416956; IPI with YJU2B PMID:25416956; IPI with TRIM27 PMID:25416956; IPI with MEOX2 PMID:25416956; 71 more
- TMCO4: enables, IPI with VPS29 PMID:32296183; IPI with RAB18 PMID:37774976
- SLC2A5: enables, IPI with MGST3 PMID:32296183; IPI with PAGE1 PMID:32296183; IPI with COMT PMID:32296183; IPI with EVI2B PMID:32296183; 8 more
- HSDL1: enables, IPI with STYXL1 PMID:19026618
- TMX1: enables, IPI with GET3 PMID:32296183; IPI with CCR1 PMID:32296183; IPI with PMP22 PMID:32296183; IPI with FKBP8 PMID:32296183; 5 more
- BRAP: enables, IPI with HRAS PMID:14724641; IPI with AKAP3 PMID:25820252; IPI with EFHC1 PMID:25820252; IPI with EFHC1 PMID:28514442; 3 more
- NKG7 (natural killer cell granule protein 7): enables, IPI with MSR1 PMID:25416956; IPI with AGTRAP PMID:25416956; IPI with MSR1 PMID:31515488; IPI with PEX12 PMID:32296183; 41 more
- RTN2: enables, IPI with BACE1 PMID:15286784; IPI with SPAST PMID:22232211; IPI with TMEM33 PMID:25612671; IPI with RTN4 PMID:33961781; 1 more
- UBE2T: enables, IPI with FANCL PMID:24389026; IPI with GNB2 PMID:32814053
- SLC4A4 (solute carrier family 4 member 4): enables, IPI with UniProtKB:P48283 PMID:14567693; IPI with CA2 PMID:15218065; IPI with CA4 PMID:15563508; IPI with AHCYL1 PMID:16769890
- FAM204A: enables, IPI with SMYD1 PMID:23455924; IPI with KDM1A PMID:32296183; IPI with FHL2 PMID:32296183; IPI with SPANXN2 PMID:32296183; 1 more
- KASH5 (KASH domain containing 5): enables, IPI with ADIPOQ PMID:25416956; IPI with UniProtKB:B2R9H7 PMID:25416956; IPI with GPR25 PMID:25416956; IPI with UPK2 PMID:25416956; 141 more
- LCOR (ligand dependent nuclear receptor corepressor): enables, IPI with CTBP1 PMID:20211142; IPI with EHMT2 PMID:25416956; IPI with CTBP2 PMID:25416956; IPI with GOLGA2 PMID:25416956; 23 more
- DPM2: enables, IPI with DPM3 PMID:10835346; IPI with PIGA PMID:10944123; IPI with PIGC PMID:10944123; IPI with PIGQ PMID:10944123; 2 more
- POTEF: enables, IPI with TYW5 PMID:28514442; IPI with MAPK13 PMID:28514442; IPI with ADA PMID:28514442; IPI with AHSG PMID:28514442; 6 more
- RHBDD2: enables, IPI with TUFM PMID:32296183; IPI with SDHD PMID:32296183; IPI with SNPH PMID:32296183; IPI with TIMM17B PMID:32296183; 59 more
- PRAP1: enables, IPI with MAD1L1 PMID:24374861; IPI with SGTA PMID:25416956; IPI with UBQLN1 PMID:25416956; IPI with SGTA PMID:32296183; 9 more
- ARFGEF1: enables, IPI with ARFGEF2 PMID:10716990; IPI with MYO9B PMID:15644318; IPI with NCKAP1L PMID:16417406; IPI with MYCBP (occurs in Golgi apparatus) PMID:16866877; 15 more
- VHL: enables, IPI with ELOB PMID:10205047; IPI with HIF1A PMID:11292862; IPI with UniProtKB:Q61221 PMID:11292862; IPI with HIF1A PMID:11598268; 143 more
- ADIRF: enables, IPI with IL18 PMID:32296183
- TBCD: enables, IPI with ARL2 PMID:10831612; IPI with ARL2 PMID:18588884; IPI with ACD PMID:21044950; IPI with TBCE PMID:27666374; 2 more
- MYO5B: enables, IPI with NPC1L1 PMID:19542231; IPI with TCF4 PMID:25416956; IPI with BNIP2 PMID:25416956; IPI with TRIM54 PMID:25416956; 16 more
- SQOR: enables, IPI with CABP5 PMID:33961781
- TIGD3: enables, IPI with TLE5 PMID:32296183; IPI with RALY PMID:32296183; IPI with UBE2I PMID:32296183; IPI with RALYL PMID:32296183; 1 more
- RNF111: enables, IPI with AXIN1 (part of positive regulation of transforming growth factor beta receptor signaling pathway) PMID:16601693; IPI with AXIN1 PMID:16601693; IPI with UBE2D1 PMID:19549727; IPI with UBE2D3 PMID:19549727; 35 more
- MED18: enables, IPI with UniProtKB:Q9R0X0 PMID:12584197; IPI with MED29 (occurs in mediator complex) PMID:14576168; IPI with MED29 (occurs in mediator complex) PMID:14638676; IPI with MED29 (occurs in mediator complex) PMID:15175163; 33 more
- SMCO4: enables, IPI with BNIP3L PMID:21516116; IPI with BNIP3L PMID:25416956; IPI with KRTAP10-7 PMID:25416956; IPI with KRT40 PMID:25416956; 55 more
- LAS1L: enables, IPI with FOS PMID:20195357; IPI with UniProtKB:P0C6X7-PRO_0000037309 PMID:22046132; IPI with NOL9 PMID:31288032; IPI with FOS PMID:38884001
- PWP2: enables, IPI with UTP18 (occurs in nucleus) PMID:30021884; IPI with UTP18 (occurs in nucleus) PMID:33961781
- MATR3: enables, IPI with HNRNPK PMID:16189514; IPI with DISC1 PMID:17043677; IPI with AGO2 PMID:17932509; IPI with AGO1 PMID:17932509; 25 more
- LIG1: enables, IPI with POLB PMID:19336415
- CD200R1L: enables, IPI with NKX3-1 PMID:32296183
- MISP: enables, IPI with CDK1 PMID:23509069; IPI with PLK1 PMID:23509069; IPI with PTK2 PMID:23574715; IPI with DCTN1 PMID:23574715; 53 more
- TNS4 (tensin 4): enables, IPI with EGFR PMID:16273093; IPI with DLC1 PMID:17190795; IPI with CYSRT1 PMID:32296183; IPI with HSF2BP PMID:32296183; 10 more
- GNB4 (G protein subunit beta 4): enables, IPI with LAMP2 PMID:32814053; IPI with CASP6 PMID:32814053; IPI with SH3GLB1 PMID:32814053
- ZNF793: enables, IPI with SIRT1 PMID:31403225
- VSIR: enables, IPI with CLRN2 PMID:32296183; IPI with TMEM218 PMID:32296183; IPI with TSPAN2 PMID:32296183; IPI with BMP10 PMID:32296183; 21 more
- HSPD1: enables, IPI with UniProtKB:P27958-PRO_0000037566 PMID:15846844; IPI with CFTR PMID:17110338; IPI with CASP3 PMID:17823127; IPI with BIRC5 PMID:18086682; 57 more
- FIMP1: enables, IPI with STATH PMID:32296183; IPI with PGA4 PMID:32296183; IPI with NSG1 PMID:32296183; IPI with CXCL9 PMID:32296183; 6 more
- CTDSP1: enables, IPI with GTF2F1 PMID:12721286; IPI with UniProtKB:P58466 PMID:14743429; IPI with CDCA3 PMID:16189514; IPI with SMAD1 PMID:16882717; 37 more
- FRMD6 (FERM domain containing 6): enables, IPI with MLH1 PMID:16189514; IPI with RASSF8 PMID:16189514; IPI with UniProtKB:A2RRE0 PMID:25416956; IPI with EXOC5 PMID:25416956; 30 more
- N4BP1: enables, IPI with ITCH PMID:17592138; IPI with UniProtKB:Q9QYP6 PMID:21903422; IPI with MID1 PMID:32296183; IPI with LITAF PMID:32296183
- C22orf39: enables, IPI with BANP PMID:25416956; IPI with CEP76 PMID:25416956; IPI with RBPMS PMID:25416956; IPI with MDFI PMID:25416956; 43 more
- RAB11FIP1 (RAB11 family interacting protein 1): enables, IPI with RAB14 PMID:26032412; IPI with RAB11A PMID:26032412
- TMED10: enables, IPI with TMED2 (occurs in endoplasmic reticulum-Golgi intermediate compartment) PMID:10359607; IPI with TMED2 (occurs in endoplasmic reticulum-Golgi intermediate compartment) PMID:12237308; IPI with PTPN2 (occurs in perinuclear endoplasmic reticulum) PMID:16595549; IPI with PSEN1 PMID:16641999; 15 more
- ETV7: enables, IPI with L3MBTL1 PMID:12588862
- DCANP1: enables, IPI with MDFI PMID:25416956; IPI with MDFI PMID:31515488; IPI with BOLL PMID:32296183; IPI with MDFI PMID:32296183; 2 more
- DVL2: enables, IPI with FLNB PMID:10644691; IPI with PPM1A PMID:10644691; IPI with DYNLT1 PMID:10644691; IPI with UniProtKB:P29066 PMID:11742073; 46 more
- CIMIP5: enables, IPI with GSTA4 PMID:25416956; IPI with GSTA4 PMID:32296183; IPI with NRBP1 PMID:32296183
- EIF4A2: enables, IPI with UniProtKB:P27958-PRO_0000037577 PMID:11922617; IPI with UniProtKB:P27958-PRO_0000037577 (occurs in host cell perinuclear region of cytoplasm; occurs in host cell cytoplasm) PMID:11922617; IPI with UniProtKB:P27958-PRO_0000037577 (occurs in host cell perinuclear region of cytoplasm; occurs in host cell cytoplasm) PMID:17229681; IPI with HSPB1 PMID:25277244; 15 more
- PER3: enables, IPI with CHEK2 PMID:21070773; IPI with PER1 PMID:33961781
- RASSF7: enables, IPI with SNAP29 PMID:21988832; IPI with SNAP29 PMID:24366813; IPI with NCK2 PMID:25416956; IPI with NCK2 PMID:31515488; 2 more
- ZNF660: enables, IPI with SDCBP PMID:32296183; IPI with RNPS1 PMID:32296183; IPI with ZNF124 PMID:32296183; IPI with MAP3K20 PMID:32296183
- RASL10B: enables, IPI with MAPK9 PMID:32296183; IPI with MAPK9 PMID:33961781
- EPB41: enables, IPI with UniProtKB:P0DP23 PMID:10692436; IPI with UniProtKB:P0DP24 PMID:10692436; IPI with UniProtKB:P0DP25 PMID:10692436; IPI with CPAP PMID:11003675; 13 more
- KMT2B (lysine methyltransferase 2B): enables, IPI with NCOA6 PMID:17021013; IPI with NCK1 PMID:17474147; IPI with WDR5 PMID:18840606; IPI with NCOA6 PMID:19047629; 12 more
- MOCS3: enables, IPI with NFS1 PMID:18650437; IPI with URM1 PMID:21209336; IPI with NFS1 PMID:23593335; IPI with ATXN1 PMID:32814053; 1 more
- PTAR1: enables, IPI with RABGGTB PMID:28514442; IPI with RABGGTB PMID:31209342; IPI with FBXL2 PMID:31209342; IPI with RABGGTB PMID:32128853; 3 more
- TXNDC15: enables, IPI with ASPH PMID:32296183
- TBCC: enables, IPI with GSN PMID:32814053; IPI with FGFR3 PMID:32814053; IPI with CHAT PMID:32814053
- SMG5: enables, IPI with TERT PMID:12699629; IPI with SMG7 PMID:14636577; IPI with UPF1 PMID:14636577; IPI with SMG6 PMID:20930030; 2 more
- POLM: enables, IPI with UniProtKB:P14079 PMID:22458338
- NDUFS8: enables, IPI with RAB5IF PMID:31536960
- C19orf44: enables, IPI with CBY2 PMID:25416956; IPI with HPCAL1 PMID:32296183; IPI with NCALD PMID:32296183; IPI with DYNLL1 PMID:32296183; 7 more
- LRP2BP: enables, IPI with LRP2 PMID:12508107; IPI with GSTT1 PMID:28514442; IPI with GSTP1 PMID:32296183; IPI with HOXC8 PMID:32296183; 17 more
- GJC1: enables, IPI with APOL3 PMID:32296183; IPI with UniProtKB:Q6FHY5 PMID:32296183; IPI with SLC66A1 PMID:32296183; IPI with TMEM86A PMID:32296183; 19 more
- RAPGEF3: enables, IPI with PDE3B PMID:21393242
- FGFR1OP2: enables, IPI with HAUS1 PMID:25416956; IPI with UBASH3A PMID:32296183; IPI with ZC2HC1C PMID:32296183
- CLEC19A (C-type lectin domain containing 19A): enables, IPI with UBXN7 PMID:32296183
- NXNL1: enables, IPI with UniProtKB:P17790 PMID:25957687; IPI with BSG PMID:25957687
- PFKP: enables, IPI with PFKM PMID:28514442; IPI with NUTF2 PMID:32296183; IPI with PFKM PMID:33961781
- FBXW9: enables, IPI with SKP1 PMID:19159283; IPI with SKP1 PMID:27705803; IPI with SKP1 PMID:33961781; IPI with SKP1 PMID:40205054
- FCN2: enables, IPI with PTX3 PMID:19632990; IPI with MASP1 PMID:19939495; IPI with LRP1 PMID:21054788; IPI with PTX3 PMID:21490156; 5 more
- ZNF35: enables, IPI with ARIH1 PMID:28514442; IPI with FSD2 PMID:32296183; IPI with GOLGA6L9 PMID:32296183; IPI with YJU2B PMID:32296183; 27 more
- MUC7: enables, IPI with STATH PMID:16203048; IPI with UniProtKB:P02810 PMID:16203048; IPI with HTN1 PMID:16203048; IPI with ZG16B PMID:37216558
- MYCBP2 (MYC binding protein 2): enables, IPI with YWHAZ PMID:15161933; IPI with SFN PMID:15778465; IPI with UniProtKB:Q3SWS8 PMID:22357847; IPI with UniProtKB:Q99IB8-PRO_0000045603 PMID:24136289; 6 more
- TPRKB: enables, IPI with TP53RK PMID:16189514; IPI with TP53RK PMID:23414517; IPI with TP53RK PMID:23455922; IPI with TRIM27 PMID:25416956; 5 more
- ALS2: enables, IPI with RAB5A PMID:21300063; IPI with NEK1 PMID:33961781
- ZKSCAN5: enables, IPI with SUV39H1 PMID:23455924; IPI with GFAP PMID:32814053; IPI with GLE1 PMID:32814053; IPI with SPRED1 PMID:32814053; 1 more
- ICAM3: enables, IPI with EZR PMID:12082081; IPI with MSN PMID:12082081; IPI with SMIM1 PMID:32296183; IPI with CLDN4 PMID:32296183; 8 more
- LRP8: enables, IPI with APOE PMID:12950167; IPI with UniProtKB:Q60841 PMID:17548821; IPI with APC PMID:19116273; IPI with LRPAP1 PMID:20223215; 13 more
- RBM4 (RNA binding motif protein 4): enables, IPI with TNPO3 PMID:12628928; IPI with WT1 PMID:16934801; IPI with EIF4A1 PMID:17284590; IPI with EIF4G1 PMID:17284590; 11 more
- CEP63: enables, IPI with DISC1 PMID:12812986; IPI with SNRNP70 PMID:17043677; IPI with CCDC14 PMID:17043677; IPI with UniProtKB:A2AUM9 PMID:20360068; 86 more
- GORASP1: enables, IPI with PRKD2 PMID:15231748; IPI with GOLGA2 PMID:16489344; IPI with GOLGA2 PMID:18045989; IPI with AGPS PMID:25416956; 15 more
- KRT81: enables, IPI with KRT15 PMID:16189514; IPI with KXD1 PMID:16189514; IPI with UniProtKB:P09022 PMID:23088713; IPI with KRT38 PMID:25416956; 28 more
- SIGMAR1: enables, IPI with GHSR (occurs in intracellular anatomical structure; occurs in plasma membrane) PMID:29876881; IPI with APBB1 PMID:32814053; IPI with PRKACA PMID:32814053; IPI with TGFBR2 PMID:32814053; 1 more
- ASB4: enables, IPI with OPTN PMID:32814053
- INO80E (INO80 complex subunit E): enables, IPI with MCRS1 (occurs in nucleus) PMID:16230350; IPI with MCRS1 (occurs in nucleus) PMID:18922472; IPI with UCHL5 (occurs in nucleus) PMID:18922472; IPI with UCHL5 (occurs in nucleus) PMID:19615732; 27 more
- KRTAP9-2: enables, IPI with UniProtKB:G2XKQ0 PMID:25416956; IPI with PLSCR1 PMID:25416956; IPI with SPRY2 PMID:25416956; IPI with PRKAB2 PMID:25416956; 171 more
- COPRS: enables, IPI with PRMT5 PMID:18404153; IPI with UniProtKB:P62805 PMID:18404153; IPI with PRMT5 PMID:33961781; IPI with PRMT5 PMID:40205054
- TLE3: enables, IPI with HINFP PMID:17577209; IPI with XIAP PMID:22304967; IPI with TCF7L2 PMID:22304967; IPI with TBX18 PMID:26235987; 5 more
- HTN1: enables, IPI with MUC7 PMID:16203048; IPI with TMEM97 PMID:34233061
- PAWR: enables, IPI with NUP62 PMID:11755531; IPI with UniProtKB:O88838 PMID:16369487; IPI with UniProtKB:Q8R5B6 PMID:16369487; IPI with UniProtKB:Q9D5L7 PMID:16369487; 11 more
- SESN1: enables, IPI with PRDX1 PMID:15105503
- KLRG1 (killer cell lectin like receptor G1): enables, IPI with LEPROTL1 PMID:16189514; IPI with SYNE4 PMID:25416956; IPI with GPR42 PMID:32296183; IPI with LEPROTL1 PMID:32296183; 6 more
